# LHX5

Organism: Homo sapiens
Source: miEAA, miRTarBase mature

microRNAs (21):
hsa-miR-6769b-3p, hsa-miR-642a-5p, hsa-miR-2276-5p, hsa-miR-7110-3p, hsa-miR-4723-3p, hsa-miR-4287, hsa-miR-7111-3p, hsa-miR-130b-5p, hsa-miR-6873-3p, hsa-miR-6892-3p, hsa-miR-3183, hsa-miR-4685-3p, hsa-miR-6817-3p, hsa-miR-6881-3p, hsa-miR-6780a-3p, hsa-miR-216b-5p, hsa-miR-7113-3p, hsa-miR-4469, hsa-miR-4753-3p, hsa-miR-6867-3p, hsa-miR-6826-3p
